17-beta-ketosteroid reductase activity (GO:0072555)
Homo sapiens, miEAA, GO Annotations indirect mature

microRNAs (2):
hsa-miR-296-3p hsa-miR-26b-5p
